Transcription factor: HOXB4 (homeobox B4)
Species: Homo sapiens
Database: ChEA3 tissue library, hematopoietic
Content: genes co-expressed with the factor in samples of this tissue

Co-expressed genes (300):
HOXB3, ATP5MC1P1, CYP4F23P, BOLA2P3, WASF4P, NKX2-3, HOXB2, BTBD6P1, TDGP1, DPRXP3, RP11-20L24.1, CTD-2054H24.1, HOXB9, HOXB6, COL4A5, FOXC1, MRPL58, RPL6P12, OVCA2, HOXB8, RP11-73M18.11, DOHH, FAM131B, NT5DC2, GS1-393G12.13,
VIM, USP20, PPP1R14A, BOLA2P1, FAM204CP, REEP6, BAHCC1, HOXA6, RP11-812E19.13, HOXB1, RPL12, OR2AT2P, SELENOWP1, CRIPTOP7, VWA1, ELF1, RP11-82O2.2, UNC119, PSEN2, KRT3, ADAMTS14, TRIM3, RPL31P41, HOXA5, ATP8B4,
CNTF, PRAME, TRGV6, RP11-360K13.2, CTD-2542C24.9, RP11-61G24.1, OR9G1, ZNF697, RP11-496I2.4, EIF4E1B, BSNDP3, AC092421.1, CTD-2302A16.2, MAGEA12, DMXL2, MAGEA9B, VSIG10L, MED15, PAICSP7, RPS24, SNRPBP1, KDM5C, HOXA9, RP11-34P13.15, RPL26,
FGF10, KRT18P13, GNAQ, MBOAT7, SPNS2, SPN, MAGEA6, KCNK5, ALDH1A2, CYP4F9P, BAIAP2, CHPF2, MAPK15, H2BC21, PIEZO1, TCAF2, ZNF768, GRIK5, CASP9, PTP4A3, GAGE2A, TMUB1, MAGEA2B, MAGEA2, COLGALT2,
KRT9, CT45A10, SLC38A10, PPP1R26, AMBRA1, IQSEC2, ITPR2, SCYL1, KSR1, VARS1, KISS1R, GAGE12F, GAGE12G, ARHGEF2, RAD1P2, SLC4A2, RHPN1, KRT17P6, H1-10, ZNF415P1, CARD9, ETS2, MTOR, MAGEC1, RPL10A,
LRRC72, RHOXF2, YDJC, AC007238.1, IRX5, RP11-315D13.1, UNC13D, SELENOP, RPL23AP42, CLIC1, HNRNPL, GNA15, S100A1, PRDM16, TBC1D20, BCL2L12, EEF2, CPXM1, SPATC1L, LTK, IFI27L1, ELK1, RP11-539D10.2, AKT1, MTA1,
UBE2E1, FZD3, RHOC, KRT17P2, ANXA1, RP11-438P9.1, AGPS-DT, ZNF598, AC007237.2, F11R, RPL35P6, SNCG, ABHD2, FGF21, HJV, MRPL22, HOXB5, HHEX, RPS6KA4, BCKDK, RPL11, RPL32P34, CCDC106, TRIM77BP, RPL17,
RP11-560O20.1, RP13-77O11.8, SSX15P, LZTS2, CT45A5, GAD2, CDHR5, IGF2BP2, PKP3, NOTUM, HOXA7, GDPD3, MARCKSL1P1, LZTR1, DDX31, TBC1D9B, RPL32, CLIP2, DVL1, AC012512.1, MAGEA3, OPLAH, HOMER3, PIM1, SLC9A9,
GAGE2E, PPM1F, IGHD3-10, CTC-360G5.8, CFD, RALGDS, MGAT4B, KLK13, CTC-471F3.5, RP11-666F17.2, PI4KA, NENF, GRIN2C, RPL27, PGAP3, RP11-111A24.2, DLG4, CSAG1, AK2, RP11-325L12.5, CAD, PCSK4, KLF3P1, SDF4, ITPKA,
TAGLN2, TRAF7, KRABD2, EIF3I, ISYNA1, HSPB1P2, HEPH, RGCC, ZNF384, RAB1B, ZFYVE27, PLCB3, MAGEB2, RP11-19P22.10, PA2G4P3, PPP1R35, MAGEB1, RCC2, RPS10, ZNF628, RP11-467P22.5, UBE2M, RPL4, ST3GAL4, ACTN4,
WASH6P, RP11-540B6.2, NUDC, OR51B4, MYRF, LONP1, RP11-361A21.3, TMEM164, SPRR2D, TLNRD1, ABCB10P4, VENTXP3, ADAMTSL4, OSBPL5, SUSD1, H2BC20P, H1-2, MAGEL2, CCDC116, ZNF787, CAT, SPO11, PGBD4P8, RFPL4B, FOXL2,
HERC2P11, PRRC2A, PLCG2, FDXR, PSAT1P2, TNK1, CTD-2561J22.1, NOC2L, TNRC18, H2AC6, CT55, ESYT1, RPS7, PLBD2, ZNF219, GAGE12C, GAGE12D, TMEM247, FBXL19, ICAM5, CTAG2, RPL10, RPS7P13, NAA11, RP11-622O11.5
